Organism: Homo sapiens
Source: Rat Genome Database disease ontology annotations
Evidence codes: EXP inferred from experiment; IDA direct assay; IEP expression pattern; IMP mutant phenotype; ISO sequence orthology

Genes annotated directly (31):
- AGER (advanced glycosylation end-product specific receptor): treatment, ISO PMID:17374970
- AQP3 (aquaporin 3 (Gill blood group)): EXP from CTD PMID:21401805
- BCL2 (BCL2 apoptosis regulator): ISO PMID:12167434
- CDKN1A (cyclin dependent kinase inhibitor 1A): disease progression, IEP PMID:11488071
- CDKN2A (cyclin dependent kinase inhibitor 2A): ISO PMID:16527513; ISO PMID:17091472 | severity, ISO PMID:18804414
- CDKN2B (cyclin dependent kinase inhibitor 2B): ISO PMID:16527513
- CRYAB (crystallin alpha B): EXP from CTD PMID:19840781
- DDX3X (DEAD-box helicase 3 X-linked): ameliorates, ISO PMID:25918862
- FGFR3 (fibroblast growth factor receptor 3): severity, IEP PMID:30061236
- FOS (Fos proto-oncogene, AP-1 transcription factor subunit): ISO PMID:14674993
- HRAS (HRas proto-oncogene, GTPase): EXP from CTD PMID:20043093 | susceptibility, IMP PMID:20043093
- HSPB1 (heat shock protein family B (small) member 1): EXP from CTD PMID:19840781
- IGF1 (insulin like growth factor 1): IEP PMID:8493451
- JUNB (JunB proto-oncogene, AP-1 transcription factor subunit): ISO PMID:14674993
- KRT14 (keratin 14): EXP from CTD PMID:16543248
- MIR155 (microRNA 155): IEP PMID:30617160
- MIR222 (microRNA 222): EXP from CTD PMID:19487542
- MIR491 (microRNA 491): disease progression, IEP PMID:25749387
- MT1X (metallothionein 1X): ISO from CTD PMID:16543248
- OGG1 (8-oxoguanine DNA glycosylase): IEP PMID:19789535
- PTGS2 (prostaglandin-endoperoxide synthase 2): EXP from CTD PMID:16543248
- RICTOR (RPTOR independent companion of MTOR complex 2): disease progression, IEP PMID:25749387
- SOD2 (superoxide dismutase 2): EXP from CTD PMID:20618948; IEP PMID:20618948
- STAT3 (signal transducer and activator of transcription 3): IDA PMID:17169602 | disease progression, IEP PMID:22302289
- TERC (telomerase RNA component): EXP from CTD PMID:16051514
- TLR5 (toll like receptor 5): IEP PMID:23287987
- TNF (tumor necrosis factor): IEP PMID:21397550; ISO PMID:14747060
- TP53 (tumor protein p53): IDA PMID:21903770; ISO PMID:12167434; ISO from CTD PMID:16543248; 1 more
- TYMS (thymidylate synthetase): EXP from CTD PMID:16280240
- VEGFA (vascular endothelial growth factor A): disease progression, IEP PMID:15289890
- VEGFC (vascular endothelial growth factor C): disease progression, IEP PMID:15289890

Further genes annotated to more specific terms (43):
- ADA (adenosine deaminase)
- ADIPOQ (adiponectin, C1Q and collagen domain containing)
- BIRC2 (baculoviral IAP repeat containing 2)
- BRINP3 (BMP/retinoic acid inducible neural specific 3)
- BUB1B (BUB1 mitotic checkpoint serine/threonine kinase B)
- CAV2 (caveolin 2)
- CCND1 (cyclin D1)
- CXCL8 (C-X-C motif chemokine ligand 8)
- EGFR (epidermal growth factor receptor)
- ERBB3 (erb-b2 receptor tyrosine kinase 3)
- ERBB4 (erb-b2 receptor tyrosine kinase 4)
- FANCB (FA complementation group B)
- FANCC (FA complementation group C)
- FANCF (FA complementation group F)
- FANCG (FA complementation group G)
- FANCI (FA complementation group I)
- FANCL (FA complementation group L)
- FANCM (FA complementation group M)
- FOSB (FosB proto-oncogene, AP-1 transcription factor subunit)
- FOSL1 (FOS like 1, AP-1 transcription factor subunit)
- FOSL2 (FOS like 2, AP-1 transcription factor subunit)
- FUBP1 (far upstream element binding protein 1)
- GJA1 (gap junction protein alpha 1)
- HGF (hepatocyte growth factor)
- IFNG (interferon gamma)
- IL10 (interleukin 10)
- IL2 (interleukin 2)
- IL33 (interleukin 33)
- IL33R (interleukin 33 receptor)
- JAK3 (Janus kinase 3)
- JUN (Jun proto-oncogene, AP-1 transcription factor subunit)
- JUND (JunD proto-oncogene, AP-1 transcription factor subunit)
- KDR (kinase insert domain receptor)
- MAP2K4 (mitogen-activated protein kinase kinase 4)
- MET (MET proto-oncogene, receptor tyrosine kinase)
- MMP9 (matrix metallopeptidase 9)
- MTUS1 (microtubule associated scaffold protein 1)
- SLC1A5 (solute carrier family 1 member 5)
- SLC3A2 (solute carrier family 3 member 2)
- SLC7A11 (solute carrier family 7 member 11)
- SLC7A5 (solute carrier family 7 member 5)
- SOX2 (SRY-box transcription factor 2)
- WDPCP (WD repeat containing planar cell polarity effector)

Disease: Tongue Neoplasms
Tumors or cancer of the TONGUE.
Identifier: DOID:9005873
Synonyms: tongue neoplasm; tongue neoplasms
Parent terms: is a tongue disease; is a Mouth Neoplasms
Child terms with annotated genes: congenital heart defects, hamartomas of tongue, and polysyndactyly (1); tongue cancer (47)
